Organism: Sus scrofa
Source: Gene Ontology annotations
Aspect: molecular function
Evidence codes: IEA electronic annotation

Genes annotated directly (1):
- TRNT1 (tRNA nucleotidyl transferase 1): enables, IEA

GO term: CCACCA tRNA nucleotidyltransferase activity
Catalysis of the reaction: a tRNA with a 3' CCA end + 2 CTP + ATP = a tRNA with a 3' CCACCA end + 3 diphosphate.
Identifier: GO:0160016
Parent terms: is a cytidylyltransferase activity; is a catalytic activity, acting on a tRNA
